microRNA set: PHKA2
Species: Homo sapiens
Database: miEAA, miRTarBase mature

microRNAs (2):
- hsa-miR-149-5p
- hsa-miR-26b-5p
